Organism: Homo sapiens
Source: DisGeNET, curated associations
Class: Disease or Syndrome

Associated genes (8):
- MTHFR (methylenetetrahydrofolate reductase): score 0.31; CTD; 1 papers
- KLF1 (KLF transcription factor 1): score 0.31; CTD; 1 papers
- ALAD (aminolevulinate dehydratase): score 0.30; CTD; 1 papers
- FAS (Fas cell surface death receptor): score 0.30; CTD; 1 papers
- MTR (5-methyltetrahydrofolate-homocysteine methyltransferase): score 0.30; CTD; 1 papers
- SLC4A1 (solute carrier family 4 member 1 (Diego blood group)): score 0.30; CTD; 1 papers
- XK (X-linked Kx blood group antigen, Kell and VPS13A binding protein): score 0.30; CTD; 2 papers
- GAR1 (GAR1 ribonucleoprotein): score 0.30; CTD; 1 papers

Disease: Hematological Disease
UMLS: C0018939
